Gene set: PMC8202013-Table 5.xlsx-TableS5 UP-symbol
Species: Homo sapiens
Database: Enrichr library Rummagene signatures
Study: PMC8202013
Set type: gene sets mined from supplementary tables of open-access papers
Resource: https://rummagene.com/

Labelled up (132):
BCL2L11 UROD GLRX5 GYPA PTPRN SACK1A NANS FECH SMARCD3 PNP MARCHF2 NKAP ABCB6 UBL5 CFAP70 MPC2 PPBP ABCG2 ARHGEF37 TPST2 OR1A1 RHD GDPD3 PSMD6 FSTL4
ARL4A NOL3 DESI1 H1-2 SMIM5 GABARAPL2 COX15 AOC1 NINJ2 TENT5C GYPB XK FHL2 MYL6 TMEM40 NDUFB6 LAMA4 PAFAH1B1 NFKB2 NQO2 ARL3 ROMO1 MAP1LC3B2 UQCR11 EIF2AK1
ADM2 THBS3 NEDD4L ELOB MAP1LC3B ISCA1 XCR1 SOD2 LAPTM4B FIS1 LOXL1 TNIP1 CA1 JTB RHCE SLC39A8 CMTM2 HOMER2 AHSP GFOD2 FAM228B GHITM MUC1 PTRHD1 RILPL1
TMEM86B HDGF SNORC IFIT1 SLC6A9 NAA38 NTAN1 OR1A2 ARPC3 TZMP1 SPTA1 THEM5 SMIM1 ERFE IFIT1B PIPOX PRDX5 HMBS SELP PET100 ZMAT2 ATP5F1E AKR1C1 AKR1C4 KLHDC8A
VAPA STMP1 IL33R MALSU1 ATP5F1EP2 SERINC2 TSPAN7 CDK5RAP2 SEC14L2 UFD1 SLC7A5 IDNK RAB2B AKR1C3 GYPE NUDT4 RAB32 MFF RCVRN AKR1C2 DPCD TMCC2 NDUFB1 PSMD4 MMRN1
KLF1 ATP5MF DYRK3 SLC14A1 TPM1 MARCHF3 SIAH2
